regulation of interleukin-8 secretion
Homo sapiens, Harmonizome dataset GO Biological Process Annotations

Any process that modulates the frequency, rate or extent of interleukin-8 secretion. (Gene Ontology, GO_2000482)

Link: http://amigo.geneontology.org/amigo/term/GO:2000482
Set type: biological process
Association: gene-biological process associations from curated gene annotations
Measurement: association by literature curation

Genes (15):
WNT5A, CD58, ANXA1, F2R, C5AR2, ANXA4, NLRP10, SSC5D, FFAR2, F2RL1, CD2, FCN1, HYAL2, CRP, PYCARD
